Organism: Homo sapiens
Source: MSigDB 2026.2.Hs, GO biological process

Members (7):
MIR503, DUX4, FOXO4, MIR424, HLA-G, DAB2IP, CHEK1

Gene list: GOBP_NEGATIVE_REGULATION_OF_G0_TO_G1_TRANSITION
negative regulation of G0 to G1 transition
Exact source: GO:0070317
